outer ear epithelium
Mus musculus, Alliance of Genome Resources curated wild-type expression

Identifier: EMAPA:35956
Parent terms: is a ear epithelium; part of outer ear
Child terms with annotated genes: pinna surface epithelium (6)
Aspect: anatomical structure

Genes expressed here (1):
- Tead3 (TEA domain family member 3): (TS23, RNA in situ) PMID:9671946

Further genes annotated to more specific terms (6):
Dct, Dusp6, Dusp9, Fat1, Kit, Tlx1
